Organism: Homo sapiens
Source: Harmonizome dataset TargetScan Predicted Conserved microRNA Targets
Set type: microRNA
Association: target gene-microRNA associations predicted using conserved miRNA seed sequences
Measurement: association by computational motif search

Genes (301):
TTC39C, ADAMTS3, HSPA8, RBM26, WIPF3, GPATCH11, SYT10, RBMX, CP, KIF5C, CERT1, FAM53C, SOWAHD, TTC39B, USP31, NAV3, IL12B, GPN3, ILF3, YBX3, ATP6AP2, RBM15, MCM10, ZMAT1, STAG2,
SCAMP3, SHC4, DDX5, PCDH8, CACNB2, IGBP1, VPS50, DYNC1LI1, SMCO1, RBIS, CSNK1A1, BMAL1, SNN, SAP130, RHBDL3, HNRNPH2, ANKFY1, CARMIL1, IRX2, MASP1, LGALSL, LDB3, SOX4, ENOX2, WDR47,
CIMIP6, ATP6V1A, ARRDC3, PDCD4, KATNBL1, TCF19, DEDD, NEK11, NKX2-4, GAS7, PPP4R3A, ATG2A, UBE2D2, SLTM, NEK6, SLC20A1, HP1BP3, NOS1, TMEM50B, NSD2, DCK, SEC22B, PTP4A1, SON, DGKZ,
TBX3, BAHCC1, SAMD4B, TMEM196, SLC66A1LP, KIF3B, CTBS, HAUS6, SRP72, NRXN1, IER5, INO80D, FANCA, NPTN, CDK13, PKN2, FKBP4, CLEC4F, RPL36A-HNRNPH2, PRNP, PLP1, PIGO, ITGA2, FGF7, GLIS3,
CDK12, NETO1, POGZ, HK2, ATXN7L3B, SCARB2, SACK1F, ASB4, VPS36, DNPEP, SLC12A2, SHISA4, LRRTM2, DCUN1D3, PLCB3, RELCH, TCAF1, SHPRH, KCNK3, AKAP5, DCAF7, KCMF1, LRP6, RAB5B, NSD1,
NPTX1, TBC1D15, FAM43B, BEND3, YWHAZ, MID1IP1, MED26, CLLU1, PTEN, TARDBP, NAMPT, CCNT2, PPP1R10, CEP350, CCP110, OXSR1, PCBP1, SLIT2, TLK2, SMAD2, ICMT, TGFB2, DPF1, PSIP1, PCBP2,
ERO1A, SOWAHC, REPS2, EPHA3, NIPAL2, ZNF532, CCNY, LDLRAD4, RNF111, KRAS, USP49, BASP1, CASC3, GIGYF2, MARCKS, STK17A, ZFTA, USP27X, RAB8B, COXFA4L3, FAM20A, BCLAF3, DKK2, ZNF248, EYA4,
DAZL, ELAVL3, ZBTB21, SNX2, ZNF12, HTR2C, TNFRSF9, CAPN6, HOXD13, TSNAX, PLPPR5, CRKL, ATXN10, TNS2, TMEM184C, ZNF521, FCRLA, DLGAP2, ETV6, FOXO3, FECH, DLG4, BAZ2A, CACNG2, TBR1,
IDE, ZKSCAN8, NOL4L, USP9X, DOLPP1, MAP2K7, SAMD12, SPARC, ARID4A, CLIP2, ZNF644, CSMD2, APBB2, SEC22A, SDHC, UBOX5, EEF1A2, UNC5C, OTULINL, ARK2C, PCDHA12, PCDHA8, PCDHA4, PCDHA7, PCDHA2,
PCDHA3, PCDHA1, PCDHA6, PCDHA5, PCDHA9, PCDHA10, PCDHA11, PCDHAC1, PCDHA13, PCDHAC2, PALM2AKAP2, TOP1, CHD6, ZNF436, RAD18, NKX2-2, PPM1E, CTBP2, FBXL20, PEG3, MZT1, BTG1, STIM2, MYT1, ANP32A,
LCOR, CELF2, STXBP1, EPN3, ADAMTS2, SHC3, CHIC1, RPS6KA3, LRATD1, SLC9A2, HLF, ITM2C, PHIP, PIK3R3, PRR3, LRRC4, AHR, AGAP2, ROBO2, TPRG1, GABRG1, ZBTB38, MED1, POU2F1, GJA5,
ZDHHC3, KLF12, FOXP2, MCFD2, CCDC6, SYT2, CLEC2D, SPEG, KCNN3, CREBZF, TAOK1, EGR3, ZNF24, MCTP2, SMARCA5, STK40, PPARGC1B, BCL11B, FAIM2, SBNO1, MYSM1, JMY, QKI, TFCP2L1, ESS2,
PURB

Gene set: hsa-miR-4436b-5p
Link: http://www.targetscan.org/cgi-bin/targetscan/vert_70/targetscan.cgi?mirg=hsa-miR-4436b-5p
